mitotic centrosome separation (GO:0007100)
Mus musculus, miEAA, GO Annotations indirect mature

microRNAs (6):
mmu-miR-129-1-3p, mmu-miR-129-2-3p, mmu-miR-129-5p, mmu-miR-1896, mmu-miR-301b-3p, mmu-miR-5101
